# ZNF277 (zinc finger protein 277)

Organism: Homo sapiens
Source: TransmiR v3, ChIP-seq

Level 1: binding at a predicted promoter (8):
- hsa-mir-6724-2
- hsa-mir-6724-1
- hsa-mir-6724-3
- hsa-mir-3648-2
- hsa-mir-12136
- hsa-mir-10396a
- hsa-mir-10401
- hsa-mir-3648-1
